Organism: Danio rerio
Source: ZFIN single-gene phenotypes, by affected structure or process
Aspect: biological process

Genes whose perturbation gives this phenotype (1):
- buc (bucky ball): (disrupted) buc<p106re/p106re> ZDB-PUB-080630-14

Phenotype: oocyte anterior/posterior axis specification
Polarization of the oocyte along its anterior-posterior axis. An example of this is found in Drosophila melanogaster.
Identifier: GO:0007314
Synonyms: oocyte anterior/posterior axis determination
Parent terms: is a oocyte axis specification; is a anterior/posterior axis specification; part of maternal determination of anterior/posterior axis, embryo
Child terms with annotated genes: germ plasm assembly (1)
